# Azelastine H1-Antihistamine Action

Organism: Mus musculus
Source: SMPDB, Enrichment Map gene sets
Note: members projected from human orthologs

Genes (8):
Gnaq, Gnb1, Gng2, Hrh1, Itpr1, Nfkb1, Plcb1, Prkcb

Identifier: SMP0060741
